regulation of angiogenesis
Homo sapiens, Harmonizome dataset GO Biological Process Annotations 2025

Any process that modulates the frequency, rate or extent of angiogenesis. (Gene Ontology, GO_0045765)

Link: http://amigo.geneontology.org/amigo/term/GO:0045765
Set type: biological process
Association: gene-biological process associations from curated gene annotations
Measurement: association by literature curation

Genes (212):
ADAM12, ADAMTS1, ADGRA2, ADGRB1, ADM2, AGGF1, AGO1, AGO2, ALOX5, AMOT, ANGPT4, ANGPTL3, ANGPTL4, ANXA3, APELA, APLNR, APOH, ATP2B4, BMPER, BRCA1, BTG1, CCM2, CCN6, CCR2, CCR3,
CD160, CD34, CD36, CD40, CDH5, CEACAM1, CEMIP2, CHI3L1, CHRFAM7A, CLDN5, CLSTN1, CNMD, COL4A2, COL4A3, CTNNB1, CTSH, CXCL10, CXCL13, CXCL8, CXCR3, CYP1B1, DAB2IP, DAND5, DCN, ECM1,
ECSCR, EFNA3, EGLN1, EMC10, EMILIN1, EMILIN2, EMP2, EPHA1, EPHA2, ERBB2, ETS1, F3, FASLG, FGF1, FGF13, FGF16, FGF18, FLT1, FOXC1, FOXJ2, FOXO4, GATA2, GATA4, GATA6, GDF2,
GDNF, GHRL, GLUL, GPNMB, GRN, GTF2I, HGS, HHEX, HIF1A, HIPK1, HIPK2, HLA-G, HMGA2, HMOX1, HOOK2, HOXA5, HSPB1, HSPB6, HSPG2, HTATIP2, IL17F, IL1A, IL1B, IL6, ISL1,
ISM1, ITGAX, ITGB1, ITGB8, JUP, KDR, KLF4, KLKB1, KRIT1, KRT1, LEP, LRG1, MECP2, MINAR1, MINDY4, MTDH, MYDGF, NANOS3, NAXE, NF1, NINJ1, NODAL, NPPB, NPR1, NTRK1,
OR10J5, PAK4, PDCD10, PDCD6, PDCL3, PDE3B, PDPK1, PF4, PGK1, PIGU, PIK3CG, PIK3R6, PLCG1, PLXND1, PML, PPARG, PPP1R16B, PRKCA, PRKCB, PRKD1, PRKD2, PRL, PTGIS, PTPN6, PTPRM,
QKI, RAMP2, RAPGEF3, RELA, RGCC, RHOB, RHOJ, RLN2, RNASEH1, ROCK1, ROCK2, RRAS, RTN4, RUNX1, SARS1, SASH1, SEMA3E, SEMA5A, SEMA6A, SERPINE1, SERPINF1, SFRP1, SFRP2, SHC1, SIRT1,
SLC48A1, SMOC2, SP100, SPAM1, SPARC, SPHK1, SPINK5, SPRED1, SPRY2, STAB1, STAT1, STIM1, SULF1, SYNJ2BP, TEK, TGFB2, THBS1, THBS2, THBS4, TIE1, TMIGD2, TNFAIP3, TNFSF12, TNMD, TSPAN12,
TSPAN18, TWIST1, VASH1, VASH2, VEGFA, WARS1, WNK1, WNT5A, XBP1, YJEFN3, ZC3H12A, ZNF304
